# Sex reversal

Organism: Homo sapiens
Source: Enrichr library DisGeNET
Set type: genes associated with a disease
Resource: https://www.disgenet.org

Genes (12):
- NR5A1 (nuclear receptor subfamily 5 group A member 1)
- AKR1C2 (aldo-keto reductase family 1 member C2)
- NR0B1 (nuclear receptor subfamily 0 group B member 1)
- ZFPM2 (zinc finger protein, FOG family member 2)
- SOX9 (SRY-box transcription factor 9)
- DHH (desert hedgehog signaling molecule)
- CBX2 (chromobox 2)
- RSPO1 (R-spondin 1)
- WNT4 (Wnt family member 4)
- MAP3K1 (mitogen-activated protein kinase kinase kinase 1)
- CYP11A1 (cytochrome P450 family 11 subfamily A member 1)
- SRY (sex determining region Y)
